Organism: Xenopus laevis
Source: Alliance of Genome Resources disease annotations
Evidence codes: IEA electronic annotation

Associated genes (1):
- ttc19.S (tetratricopeptide repeat domain 19 S homeolog): implicated via orthology, IEA based on TTC19 (Hsa)

Disease: mitochondrial complex III deficiency nuclear type 2
A mitochondrial metabolism disease characterized by motor disability, with ataxia, apraxia, dystonia, and dysarthria, associated with necrotic lesions throughout the brain and has material basis in mutation in the TTC19 gene on chromosome 17. It has an autosomal recessive inheritance pattern.
Identifier: DOID:0060351
Synonyms: MC3DN2
Parent terms: is a mitochondrial complex III deficiency
